Organism: Homo sapiens
Source: miEAA, GO Annotations indirect mature

microRNAs (28):
- hsa-let-7b-5p
- hsa-miR-765
- hsa-miR-3612
- hsa-miR-423-5p
- hsa-miR-4689
- hsa-miR-1910-3p
- hsa-miR-6130
- hsa-miR-4276
- hsa-miR-3150b-3p
- hsa-miR-1249-5p
- hsa-miR-4779
- hsa-miR-5190
- hsa-miR-6127
- hsa-miR-6858-5p
- hsa-miR-5007-5p
- hsa-miR-6511a-5p
- hsa-miR-6133
- hsa-miR-877-3p
- hsa-miR-6129
- hsa-miR-6797-5p
- hsa-miR-335-5p
- hsa-miR-4739
- hsa-miR-4756-5p
- hsa-miR-1827
- hsa-miR-4784
- hsa-miR-4510
- hsa-miR-650
- hsa-miR-1321

microRNA set: regulation of sodium:proton antiporter activity (GO:0032415)
